Gene list: lower respiratory tract disease
Species: Homo sapiens
Database: Harmonizome dataset DISEASES Text-mining Gene-Disease Association Evidence Scores
Description: A respiratory system disease which involves the lower respiratory tract. (Human Disease Ontology, DOID_0050161)
Set type: disease
Association: gene-disease associations from automated text-mining of biomedical literature
Measurement: association by text-mining

Genes (1647):
CD4, RNASE3, TNF, ALB, MS4A2, IL5, CXCL8, CRP, ELANE, TGFB1, IL1B, CSF2, IL13, IL4, PDE4A, MPO, CD79A, SFTPC, ADRB2, SFTPB, SFTPD, FLNC, ICAM1, STAT6, ADAM33,
CFTR, IL6, ACE, TSLP, EPX, CCL11, MUC5B, FN1, MMP9, TAC1, MUC1, CCR3, TLR4, CCL2, SCGB1A1, NR3C1, SERPINA1, C5AR1, ALOX5, KNG1, SOD2, MMP12, PCLAF, CCL3, CXCL10,
ITGAM, TLR2, IL10, LTC4S, PTGDS, ABCA3, ATP12A, ATP4A, GATA3, CCL17, TIMP1, ORMDL3, POMC, FOXP3, NPS, CCL13, IL4R, FLCN, CAT, CYSLTR2, CYSLTR1, PTGDR2, NEUROD1, VCAM1, CXCR2,
PROS2P, TSPO, RNASE2, EDN1, TACR2, IL2, CCL5, F2, TSC2, TBX21, CLCA1, PLA2G1B, TF, CCL22, CXCL1, MMP2, CHIA, IL9, HDAC2, GPX1, IL1A, CCN2, HRH1, LYZ, FTH1,
F3, FTL, GPX4, GPX5, MYD88, CD86, IL2RA, TREM1, HLA-C, IL17A, SMAD2, CCR5, JUN, NPSR1, ADA, HBA2, HMOX1, PTGS2, SLPI, SELL, GSTM1, IL33R, FLG, CCL24, MTOR,
EGFR, CXCR3, DECR1, TLR3, MMP1, CMA1, NPPA, AQP5, INS, SFTPA1, TLR9, GSTP1, SERPINE1, TNFRSF1B, PHF11, NFKBIA, LTB4R, SERPINC1, ITGA4, LEP, PLG, TACR1, ALPL, ALPG, NOS2,
ALPP, GSTA1, CD68, GSTA2, CD69, LTF, CTSG, GSTA3, GSTA4, SMAD3, SELE, CD34, CXCL5, HTRA3, NELFCD, HMGB1, DPP10, PER1, CCR2, CXCR1, FCER2, CASP3, VIP, MYLK, PPCS,
FAM13A, GSDMB, PRTN3, DHPS, PIK3C2A, GSTT4, GSTT1, EPHX1, PI3, SERPINH1, FGF7, CD19, TNFRSF1A, IL1RN, CXCL9, AGER, TEF, CD80, PTAFR, F2RL1, HRH4, CLNK, PTGDR, CCL18, SFTPA2,
VEGFA, CCL26, SELP, STAT3, STAT1, RETNLB, CD40LG, IL33, HPS1, TNC, PPARG, IL18, AKT1, ITGAL, CALCA, MMP8, THBD, CTLA4, TTN, CD40, TBXA2R, TLR7, CARD17P, FCER1A, FASLG,
GOT2, AVP, NOS3, TLR5, PGF, NGF, TRPV1, CD276, MAPK14, IL18R1, HP, HPR, CCL7, CXCL2, EDNRA, PLA2G10, CYCS, CCR8, DNAH8, GOT1, CRLF2, MED28, DNASE1, LARS1, IGF1,
ADCY2, GRP, SOD3, SLC5A5, PDE4D, LTA, ANXA5, CCL20, PTGS1, SLC34A2, BCHE, MLX, SYK, PDC, IL16, CP, CABIN1, PER2, ADAM8, MME, SUMF2, SMUG1, TIMP2, IFNG, MMP7,
NKX2-1, FGF2, MAPK8, MIF, HARS1, SMAD7, LY96, IFNA1, PLA2G2A, CAV1, GUSB, SCGB3A2, CD44, NFE2L2, PLAT, HLA-DPB1, PRRC2A, CHI3L1, HSF4, CCL4, CXCL11, PTPRN2, GC, HHIP, LBP,
TPT1, MGAM, TTR, PDGFB, LTA4H, MRC1, ACE2, OR4F29, HRH2, PPBP, SERPINB1, PLAU, S100A8, A1BG, CHRNA3, CDIPT, ADO, CSAD, LOX, GAA, CDH1, PRF1, NDUFS4, PDZD11, ARG1,
PDCL, CCR1, HSPA4, IRAK3, NOD1, C3AR1, VCAN, HLA-A, OR10T2, MBTPS1, TLR6, WAPL, IL3, MPIG6B, AHR, BGLAP, SLC5A8, TRPA1, CSN1S1, CAMP, HDAC9, SERPINE2, DCN, HLA-DRB1, CPN1,
ITK, GZMB, NLRP3, IL5RA, SIGLEC8, IDO1, HSPD1, CHIT1, SRC, BPI, PPP1R12A, IARS1, SPP1, VWF, TLR1, CD1D, PTGER4, S100A9, CXCL12, ALOX5AP, CCR7, TNFSF4, ITGB2, REN, CTSS,
TSC1, ANGPT1, FOS, RDH11, BTNL2, TXN, RELA, KLKB1, CR1, KAT8, LAG3, ENO2, CCL8, ACTG1, COL1A2, DNTT, BDNF, ADM, SOCS3, CTSC, C3, HNMT, ADH5, TFPI, PARP1,
TGFB2, ACTB, MEFV, PPIG, CSF3, TLR10, MINDY3, NCAM1, SPINK5, GGT1, SELPLG, BTK, GYPA, TP53, IGHMBP2, MMP14, CREB1, F8, GSR, CHRM3, PIGR, GSTCD, PSMC6, PCNA, CCL1,
EGR1, ANGPT2, YBX2, RAC3, COX5A, FGF10, TIMD4, RAC1, IL17RB, ZPBP2, AREG, DHFR, B2M, LCK, MUC2, TNNT2, TERT, GCLC, CYP1A1, GAPDH, HBA1, MB, IKBKB, RIGI, CILK1,
PDE4B, LBR, PDE5A, ELN, HPS4, ACHE, OR10K2, CPA3, ACP3, LRBA, ARRB2, BGN, CD63, AARS1, CSF2RA, PTGES, HLA-B, AAAS, FOXA2, NPW, ITGAE, PFN4, LAP3, CDKN2A, SEBOX,
PFN2, AQP1, BAX, HSH2D, GLCCI1, TPM1, FGF1, DERL1, CALM3, CALM2, DEFB1, ERAS, CHRNA5, MBL2, NCF4, LRSAM1, CALM1, NOD2, CCR6, FXYD1, OCLN, ALK, ALOX15, STAT4, PLA2G4A,
HAND1, GPANK1, MARCKS, IL7R, PFN1, GSDMA, NDUFS7, NOS1, CD1C, ESAM, TJP1, ADRA1D, TFRC, LGALS3, NPR1, TLR8, SCNN1B, BBS2, NFAT5, IRF3, TBXAS1, NPPB, THSD4, GUCY2C, FLT1,
PF4, HLA-G, HPS3, CX3CL1, MAPK3, ANK1, FLNA, MMP3, SCNN1A, PDE7A, CYP1A2, SMOX, F7, IRF1, RETN, CD83, SCARB2, IL1R1, ANXA1, HSPG2, HBEGF, CASP8, NOTCH1, IREB2, SST,
LCN2, ITGA2, NAAA, HPGDS, TNFRSF18, AGFG2, HIF1A, PEF1, PPL, CFP, VDR, IL17RC, ZNF12, CHRM2, ACTA1, ETV3, PTH, CPA4, THY1, ADORA2B, TRPV4, CS, LYN, SIGLEC14, ITGB6,
PPP1R14A, SLC6A11, CRH, HMGCR, PPP6R2, CDAN1, CDH5, NOX4, CX3CR1, CYP3A4, HFE, TGFB3, VEGFD, IL13RA1, RPS6KA5, PER3, B3GAT1, LPO, HTR4, DENND1B, TRH, TOB1, PIK3CG, RAG1, TCHH,
TNNI3, EPHA4, CREM, TNFRSF14, IFNL1, OR10R2, FPR2, NHS, TFF2, TRIM37, DPT, IL32, FOXJ1, PCDH1, WASHC2C, KRT19, RORA, FBXO8, CXCR4, FCGR2A, ADORA3, SIRT1, CD36, CDIP1, KEAP1,
NLRC4, COPB1, F9, GHRL, RNASEH2A, SOCS5, JAK2, DEFB4A, CTSB, MARCO, PAOX, KLK15, NPEPPS, CSF2RB, YME1L1, ARRB1, LGALS9, KLK1, NFKBIB, ACO2, IFNB1, NTS, PTGIR, GZMA, NTF3,
HDC, SRF, MASP2, IL17F, CD38, GSN, TGFBR1, FBN1, S100A12, RHEB, SCARB1, PIDD1, POLB, IL12B, GLB1, TMEM154, C4A, HLA-DMA, PRDX1, CISH, FBXO32, PPP6R3, INTS12, CLC, ICAM3,
MMP25, CD209, DHRS2, AKR7A3, KL, SPDEF, IFNGR1, AZU1, CCND1, TRPM8, SLC35E2B, ORM1, TGFBR2, FBLL1, NR4A1, MRPL49, EIF2AK3, COL3A1, GPR35, CHRNA4, CD59, ADORA2A, FPR1, CADM1, SLC7A7,
THEM4, HLA-DRB4, CD5, CAV2, SPHK1, SMAD4, LTBP4, VIM, PPT1, PDCD1LG2, HSP90AA1, IMPACT, CCL4L1, NR1I2, BPIFA1, CRHR1, GPR162, ICOSLG, SERPINF2, WDFY2, FBXW2, CCL21, IRAK2, GGT2P, MMP13,
KSR1, SEC14L3, IL31, MSLN, DPEP1, PDZK1IP1, C5, ITLN2, IRF7, HLA-DQB3, G6PD, HPS5, REXO1L1P, HRAS, ESR1, AP3B1, SH3BP5, PPARA, GPR68, PLA2G7, CCL19, JAK1, FOXF1, ANG, GOSR2,
GCG, MSTN, SAA1, TES, CD9, SH2D1A, CD33, PLA2G2D, NADK, LTB4R2, POLK, PKDCC, EED, CCL4L2, HLA-DQA1, ADAM17, KCNN4, TNFSF13B, OR10K1, ACOT13, STIM1, IGFBP3, AMY2A, NDUFS2, SPRR2B,
ADORA1, KMT2A, RAG2, IGLV2-14, KRT18, CARTPT, DNAI1, CCL15, FBXL20, FUT4, KRT75, PRSS21, PPARGC1B, SLC26A4, CD163, FNIP2, F5, SLC25A18, FKBP4, CD27, MUC7, SETDB2, NCR3, WNT7B, FYN,
GLS2, TRIM21, FXYD5, SP3, PRSS30P, PTGER2, CKLF, PDE4C, CCDC38, DNAI2, FNIP1, SLC25A16, FOSL1, GSTO2, MAP1LC3B, HLA-DRB5, TOP1, MX1, DBH, MICA, GGACT, WRAP73, INPP5D, IL2RB, IGHE,
MGP, CYGB, TACR3, FKBP5, CYP2E1, RPS6KB1, TIMP3, KCNMA1, ADRB1, CYBB, AOPEP, ADSL, APOA1, KAT5, ORAI1, KITLG, MAD2L2, RAC2, LDHC, CLDN5, MAP2K3, SIGIRR, SLC10A1, CD248, INTS11,
CLCA2, CYP2D6, COL6A5, CHRM1, CD6, AADACL3, TNFSF10, TARS1, NPY, LPCAT1, HBE1, TOLLIP, TARS2, P2RY2, TOP3A, ADAT3, ATAD3A, GNLY, AGR3, MGST1, ENO1, BANF1, CXCL6, MED27, CTRL,
OAT, COPA, ARG2, GARS1, DUOX2, CLCA4, IPO13, TSC22D3, XCL1, MYLK3, DLL1, PTGER3, SCNN1G, RLN1, STYK1, LTB, PDGFRA, S1PR1, PC, MYRF, SMTNL1, SEMA7A, OSM, PTEN, EDNRB,
POSTN, CTSL, CYP2D7, SERPINB3, DUOX1, JAK3, SNRNP70, MMD, BDKRB2, IL9R, ANKRD42, COL1A1, LATS2, HHAT, BMPR2, IRF4, IFIH1, HLA-DQB1, FUT2, PROS1, HBB, LST1, F2R, ABCC1, NOX1,
F12, IL15, NTF4, SCRT1, LPAR2, SLC11A1, CPB1, HES5, CDSN, CEACAM8, CAPS, PTPRC, HPS6, HAND2, DNAH11, ENPP2, H3-3B, H3-3A, TINF2, REL, LAT, CFB, ANO1, DEFA1B, TP63,
DEFA1, IRAK4, MTHFR, PGRMC1, DKC1, HADHA, OR2AG1, POMP, LAMP1, EGLN2, DUOXA1, SRI, CMKLR1, LIG3, IFNL2, TNFRSF25, ANKRD49, ZNF71, P2RX7, FST, CD48, RAPGEF3, MMP10, TPSD1, RENBP,
SERPINB2, YY1, IL22, ZBTB32, C11orf40, H3-7, ZHX2, CHRNB4, UROD, MAP2K1, GSTM2, HYAL2, TIRAP, NAMPT, LCN1, AIRE, APPL1, CLEC7A, SMPD1, PHF20, PIK3CD, PIM2, CPB2, SOCS1, MAEA,
ELP1, ABO, FBL, TAGLN, IL6R, ARPP21, SFTA3, RERE, KDR, FCN2, EDA, EHF, OXER1, FBLN5, B4GALT5, EBI3, SNRPD1, LGALS14, CLDN7, KIDINS220, S1PR3, ZNF83, IL19, LEPR, RAD50,
PNMT, BCL2L1, HSPA1A, CCN4, EPCAM, AGR2, ELMOD2, COL26A1, KCNK2, TYK2, IL36G, RLN3, CLDN18, ITGB8, PCYT1B, AFP, LTBP1, WNT10A, CASP9, FGD1, XBP1, CYBA, IL23A, CDKN1A, S1PR2,
DYNLRB1, TNS1, ETFA, IGLV2-8, CD7, SLC25A20, MARS1, NEDD4L, BATF2, CCR4, TMEM51, C1orf167, DCLK3, ZNF17, IFNA2, FTSJ1, PRKD1, MIR21, PLCH2, OR6B2, CLDN4, LRRC32, IL12RB1, AGTR1, IFI30,
CCL27, FABP9, CREBBP, NGFR, CCL25, DOCK8, ATF6, PEPD, CHPT1, PDPN, CBS, APOE, HBD, A2M, ARR3, GNB1, DDR1, PTPN11, TADA1, SERPINB6, PIM3, GSTM3, MYOD1, ARHGAP35, ACKR5,
PFKM, DAND5, HDAC1, AGT, GNRH1, S100A4, PIK3CB, EEIG1, PDZD4, PLAUR, CST3, CLDN1, MGST3, SARS1, CYLD, NCF1, TMEM45A, TRPC7, HSPA1L, SERPINA4, DSG3, MUC4, GCLM, MGST2, GFRA4,
THBS1, SNAI1, FICD, CD226, H4C3, H4C2, H4C1, H4C6, H4C5, H4C4, H4C12, H4C11, H4C9, H4C8, H4C15, IFNAR2, H4C14, LEFTY1, H4C13, H4C16, FAM111B, CPM, SPI1, USF2, LDHA,
NCBP1, PHF14, NDUFS3, KLHL27, OSTC, OR10Z1, ZSCAN16, SMIM7, CALCR, RAB3C, KLK3, IVL, TLE4, GPX2, PDLIM7, DAXX, FOXA3, NFKB1, TG, ACOT7, PTCH1, ST20, BLOC1S6, LSR, NAA50,
IRAK1, EZR, SHH, CORT, TPSG1, PTGER1, LIPF, CD200, GCSH, RGS5, DMD, PTHLH, EPHX2, IFNGR2, CHRFAM7A, SERPINA2, HADHB, AIM2, CD55, IGLV3-9, CXCR6, RASGRP4, BMP4, SERPING1, NT5DC1,
XKR3, CD52, IGFBP2, EBF1, BLMH, TEK, CASR, TBP, OAZ1, ALOX12, MAPK9, DDC, PLPP6, MUCL1, KLRB1, PTPA, SLC5A7, MLANA, HPX, DCT, SRMS, SLC17A5, SART1, P2RY6, MCM8,
CALD1, PTP4A1, LOXL1, PKM, DNAH5, IFITM3, CDC42EP5, CYP2R1, RAB27A, CLCN6, CLPP, HMOX2, IGLV5-48, GLRA1, TFF3, LRPAP1, LDHAL6A, FBXO17, CYP2B6, SLC7A6, FCGR2B, NOP10, EEA1, FGR, COL18A1,
DNM1, CSN3, IRF6, TRPC1, RAB3D, HAS1, SPATA9, SLIT1, ARHGEF38, ORMDL2, LUM, CFAP74, GAST, LDHB, POLDIP3, TMEM38A, ATM, CENPS, OXR1, DUSP1, BATF, ADIPOR1, HAS2, ERBB2, SPRY1,
TRAF6, FARSB, SMPD2, MUCL3, CDHR3, UBQLN4, CACNG6, FAM181A, ANKEF1, SMAP2, VIPR1, FGF9, TMEM11, ICAM2, TNFSF8, RARS1, RPS6, MINK1, CELA3B, MX2, HLA-DQA2, KLK8, FCF1, MET, HGS,
PYCR1, CFL1, IRF5, CHGA, CA4, HAMP, BSG, PRDX5, PDGFRB, CXCL3, SELENON, NHP2, GPX3, PARP14, CYP2A6, BET1, ARHGEF16, SULT2A1, EVPL, IGHG2, ITGB3, SPSB1, B3GAT3, UNG, PDGFA,
CCL16, AVPR2, OPRM1, MYH11, GATA2, NDST1, PLCB1, ITGA2B, CYFIP2, SIK1, ODAD4, BPIFB1, RAP1GAP2, FAM120A, GLRA4, CCDC69, SKIDA1, SLC22A15, ZSCAN31, PNOC, XYLT1, NVL, CDC42EP2, PGR, ANXA2,
ADGRA1, RAB38, AURKAIP1, ESPN, COPG1, CTH, SLC26A9, ADSS2, CST4, ITGB7, CPVL, RPL32, PPP1R12B, PRL, CTSK, ECI1, VEGFC, ADAM19, CANX, CRYZ, ELP2, NEB, ZFPM1, FFAR2, IL7,
S100B, HSP90AB1, TJP2, RPIA, MAP3K7, KCNAB2, RIPK2, PROCR, ARL6IP5, PSMD3, SSH1, VCL, CDKN1C, GLS, CORO1A, HADH, TGM2, GGTLC2, ADAM10, LGALS7, LAX1, KRT8, KEL, LGALS1, PDE4DIP,
INPP4A, ADCY9, DSG1, IL11, SEMA4A, RGMA, CD207, FCGR1BP, DSCR4, FOXD3, KRAS, CA2, SLC6A20, DDIT3, ZFP30, TAF8, PROM1, MID2, SMPD3, HCK, CXCL13, CALR, LRP5, FBN2, ACSL3,
LRRC38, AMD1, MLN, MCAM, DCBLD2, NFYC, LIPE, RACK1, NMUR1, SCP2, UBA52, GAN, C1QBP, PIGA, SPTA1, TPSAB1, ITIH4, GLE1, MECP2, MAPK1, FBXO3, FIP1L1, GGT5, MAP3K5, IKZF3,
UTS2, GPR135, CLEC4M, NDUFB9, ORMDL1, TNFRSF4, MAF, CD46, PON1, TRIM24, NDUFA5, AICDA, DPP4, SERPINA6, ADIPOR2, ATP2A1, CTSE, BCO1, HDAC4, LDLR, PSMA2, HSD11B2, MGME1, OR52J3, PRR5L,
ARMCX5, NFATC2, PROC, PHF1, NMUR2, TRPM2, PTPRD, LIPT1, UBE3C, SRY, IGLL5, AQP4, PTPN3, STAT2, ALDH2, ANPEP, BTLA, BCL2, TUBA1B, DSP, BRD2, SPHK2, APP, RORC, CACNA1G,
HMGA2, SRR, EPRS1, OPRK1, NT5E, FBXL2, MMP23B, NCF1C, TADA3, PID1, TPM3, PSMD2, ADAMTS12, TTC34, PGM1, RHOA, HABP2, RAB4B, AMBP, STK40, ZNF77, MTM1, NRAS, IGHG1, MAVS,
RARRES2, ZKSCAN8, KLRK1, MYO1D, ITLN1, ASPSCR1, CYP1B1, PTER, CEBPB, MARK3, SUOX, BIN2, MAGEC3, SPG7, PIN1, CYP2C9, AKR1B1, SERPINA7, NAT2, CFDP1, SRPX2, SCO2, KLF6, IFIT1, MYOG,
NOX3, GSTO1, FOXP2, ATP6AP1, SMAD6, TFAM, POLI, PHB2, COX8A, SERPINA3, IL10RA, ACKR1, TIMP4, RUNX3, FCMR, NLRC5, FGFBP2, CTSD, SP1, TMPRSS11D, CD72, ITGB4, LACTB, CCDC40, IFRD1,
SEPTIN1, PHGDH, B3GNT3, SIX2, BDKRB1, MNT, LDHAL6B, CDH26, PNP, SYTL3, WDR11, FCGR1A, EEF1AKMT1, ARHGEF12, EIF2AK4, IFNAR1, PPY, F2RL3, TARDBP, DLD, FOSL2, SP6, SRXN1, STN1, HELLS,
PM20D1, ACTA2, HSPB7, RHCE, CDH2, C1S, SLC6A4, CTNNA3, KCNE4, GPR65, RHO, GNAS, PARP15, NR1D2, TPH1, EMILIN1, DEFB104B, PERP, BLOC1S4, MIR146A, FARS2, TNFRSF21, MSN, RNASE1, MDK,
TPI1, DNMT3B, SDHAF3, RFNG, CELA2B, KGD4, LELP1, POM121L2, ATIC, NNMT, FER, POLR3G, CD3G, NIBAN1, EPGN, COMT, NDUFAB1, DEFA3, PLXNC1, PELI1, VASP, ECE1
